Organism: Homo sapiens
Source: ChEA3 tissue library, other lower GI
Content: genes co-expressed with the factor in samples of this tissue

Co-expressed genes (300):
ZBTB33, CCNJ, MTX3, FBXO11, EFCAB7, TAS2R20, ZBTB26, BMI1, BCLAF1, ZNF25, ZNF354C, SLC25A36, SYNCRIP, ZDHHC17, CGGBP1, GNPDA2, MANEA, DCAF17, SFPQ, PURB, TRAPPC6B, EPM2AIP1, GTF2A1, CHIC1, POLI,
SOCS4, ZNF770, IPO7, ZBTB6, TTC14, FMR1, MYSM1, RBAK, GABPA, DDX6, TRAPPC13, CBFB, BBS10, RANBP6, POT1, TRUB1, RNF146, DCUN1D4, IFT80, SMARCAD1, IMPACT, ETAA1, CTD-2623N2.3, RP3-468K18.6, QKI,
ZNF182, TMEM123, PTAR1, CATSPERE, SRSF10, FAM13B, FAM76B, NEDD1, IGIP, NXT2, NFYB, UBA5, ZNF146, ZNF107, PAN3, RB1, ERGIC2, ZNF449, AC008914.1, NUFIP2, RP11-526D8.11, FGFR1OP2, MBTD1, ZNF117, SIRT1,
RNF139, INTS2, CNOT6, DIMT1, ZFP28, SLC25A40, RCHY1, RP13-210D15.8, GTF2H2C_2, DCK, GOPC, AACSP1, LYSMD3, CALM2P2, STAM2, ATG4C, TIA1, TMEM263, CTC-493P15.2, TUBE1, TRIM23, DPY19L2P1, GXYLT1, PPP2R5E, CBR4,
PPP1CB, ELMOD2, ZNF92, FOXD4L5, FAR1, WDR35, ZXDB, TRMT13, SPIN3, ZBTB41, ZFP1, LZTFL1, AC069282.6, ZRANB2, HECTD2, HAUS6, SMC6, FAM8A1, RPE, SMIM13, AP1S2, RBM26, CEP85L, MBLAC2, XPO1,
TASOR, GPR180, ZBTB1, MIS12, CPNE3, CRYZP1, FAM199X, GOLT1B, TRIM60P18, FKTN, PCMTD1, ZNF24, ALG6, ATAD1, MARCHF5, TMEM106B, ZNF443, VPS26A, TAF5, RP11-210N13.1, AC007000.10, PRKD3, MSL2, C18orf54, ABCA11P,
RP3-382I10.7, UBA3, TMX3, UBA6, TRPC1, CPSF6, VN1R83P, ZBED8, PRKAR1A, RNF138, ZFP69, THOC1, ZFP2, PCMTD2, ZNF572, PDE6C, GOLGA8J, ZNF326, SPCS3, RP11-611L7.2, MICU2, NUDT21, ZNF624, ERI1, WDR5B,
CCDC82, G3BP1, CTD-2561J22.2, B3GALNT1, RP11-192M23.1, DSCC1, RP11-724O16.1, SNX14, ZNF184, CARNMT1, ZFYVE16, SMARCA5, YAP1, TAS2R14, BNIP3P17, MIER1, RMP64, PCNP, ZHX1, APPL1, TLK1, C2CD5, ZNF670, KATNAL1, WDR36,
ZNF441, BIVM, UHMK1, YIPF6, OXR1, RCOR3, ZNF300, RFX3, NUP54, TMED10, SGPP1, RAB5A, MAP3K2, MARCHF7, TSLIG3B, ABCE1, BNIP2, SCOC, RWDD4, YTHDC2, G2E3, LEMD3, FBXO3, LRRC70, ATF2,
PAPOLA, VAMP4, ZNF181, SUV39H2, CTAGE7P, TAF1A, WDR26, ZNF17, TBC1D15, LARP4, FRS2, ALG10B, ORMDL1, SLC36A4, RIMOC1, LRRC40, DDX17, AGL, CASD1, TOP2B, SLC35A5, KLHL9, RP11-488L18.4, PRDM10, ZNF510,
LONRF1, TRIM33, ADAM10, RBBP9, RRM2B, ZNF655, CMTR2, RP11-382D8.3, CARF, MFAP3, GLYAT, ELOCP19, SLC25A46, PPP4R3B, TMED8, ZNF726, RFXAP, EXOC5, ACTR2, BCAS2, ZNF721, CLK4, IKZF5, RAD23B, CH17-258A22.4,
SLC30A9, NOXRED1, USPL1, RP11-686D22.3, NFYA, TRNT1, CHORDC1, DCAF16, RBM45, FHIP2A, ZMYM1, RP11-474D14.2, EIF3EP1, TRMT1L, CDH12P2, BPNT2, TLCD4-RWDD3, SPATA31H1, CYYR1, ANKRD13C, MSANTD2, DHX36, BIRC2, SLC22A15, HNRNPU

Transcription factor: TIGD7 (tigger transposable element derived 7)
